Organism: Homo sapiens
Source: Harmonizome dataset GO Biological Process Annotations
Set type: biological process
Association: gene-biological process associations from curated gene annotations
Measurement: association by literature curation

Genes (8):
KITLG, IL1A, CASP2, CASP5, BAX, PRKDC, IL1B, KIT

Gene set: ectopic germ cell programmed cell death
Programmed cell death of an errant germ line cell that is outside the normal migratory path or ectopic to the gonad. This is an important mechanism of regulating germ cell survival within the embryo. (Gene Ontology, GO_0035234)
Link: http://amigo.geneontology.org/amigo/term/GO:0035234
